# peroxisome

Organism: Gallus gallus
Source: Gene Ontology annotations
Aspect: cellular component
Evidence codes: IBA biological aspect of ancestor; IEA electronic annotation; ISS sequence or structural similarity

A small organelle enclosed by a single membrane, and found in most eukaryotic cells. Contains peroxidases and other enzymes involved in a variety of metabolic processes including free radical detoxification, lipid catabolism and biosynthesis, and hydrogen peroxide metabolism.

Genes annotated directly (5):
- MGAT4A (alpha-1,3-mannosyl-glycoprotein 4-beta-N-acetylglucosaminyltransferase A): located in, ISS
- SCP2 (sterol carrier protein 2): is active in, IBA | located in, IEA; ISS
- NUDT19 (nudix hydrolase 19): located in, ISS; IEA
- ACAD11 (acyl-CoA dehydrogenase family member 11): located in, ISS; IEA
- HMGCL (3-hydroxymethyl-3-methylglutaryl-CoA lyase): located in, IEA; ISS

Genes annotated directly: located in, IEA (54):
HSDL2, ABCD3, VIM, AMACR, MFF, HSD17B4, IDH2, PEX6, ATM, PEX1, SLC25A17, MVK, FIS1, PEX14, LACC1, PAOX, MUL1, GNPAT, PXMP4, PEX16, ECH1, MARF1, PEX12, A0A8V0Z9H7, DAO,
ABCD4, IDE, ECI2, SMOX, PEX11B, KCNIP4, ACOT8, PMVK, PEX3, TRIM37, PEX7, HAO1, TMEM173, DNM1L, MLYCD, CRAT, NOS2, NUDT7, LOC107049500, CROT, FAR2, PEX10, ABCD2, XDH, FAR1,
PEX13, ZADH2, PEX11A, HAO2

Genes annotated directly: is active in, IBA (5):
ACOT1L ACOT6 CRATL LOC428872 SOD1

Genes annotated directly: is active in, IBA | located in, IEA (23):
- SZT2 (seizure threshold 2 homolog (mouse))
- EPHX2 (epoxide hydrolase 2)
- GSTK1 (glutathione S-transferase kappa 1)
- TYSND1 (trypsin domain containing 1)
- ACAA1 (acetyl-CoA acyltransferase 1)
- PECR (peroxisomal trans-2-enoyl-CoA reductase)
- ACOX3 (acyl-CoA oxidase 3, pristanoyl)
- AGXT (alanine-glyoxylate aminotransferase)
- LOC101747367 (uricase-like)
- NUDT12 (nudix hydrolase 12)
- IDH1 (isocitrate dehydrogenase (NADP(+)) 1, cytosolic)
- DECR2 (2,4-dienoyl-CoA reductase 2, peroxisomal)
- EHHADH (enoyl-CoA hydratase and 3-hydroxyacyl CoA dehydrogenase)
- PHYH (phytanoyl-CoA 2-hydroxylase)
- PEX26 (peroxisomal biogenesis factor 26)
- ACOX2 (acyl-CoA oxidase 2)
- PIPOX (pipecolic acid and sarcosine oxidase)
- CAT (catalase)
- AGPS (alkylglycerone phosphate synthase)
- LONP2 (lon peptidase 2, peroxisomal)
- ACBD5 (acyl-CoA binding domain containing 5)
- ACOX1 (acyl-CoA oxidase 1)
- HACL1 (2-hydroxyacyl-CoA lyase 1)

Further genes annotated to more specific terms (12):
- A0A8V0YI43
- ATAD1 (ATPase family, AAA domain containing 1)
- CRYM (crystallin mu)
- DFNB59 (deafness, autosomal recessive 59)
- DHRS7B (dehydrogenase/reductase 7B)
- HMGCR (3-hydroxy-3-methylglutaryl-CoA reductase)
- NBR1 (NBR1, autophagy cargo receptor)
- PEX2 (peroxisomal biogenesis factor 2)
- PEX5 (peroxisomal biogenesis factor 5)
- PEX5L (peroxisomal biogenesis factor 5 like)
- RAB8B (RAB8B, member RAS oncogene family)
- SYT7 (synaptotagmin VII)

Identifier: GO:0005777
Parent terms: is a microbody
Child terms with annotated genes: peroxisomal membrane (36); peroxisomal matrix (17)
